Organism: Homo sapiens
Source: Harmonizome dataset PFOCR Pathway Figure Associations 2024
Set type: pathway
Association: protein-pathway associations extracted from figures in published literature
Measurement: association by literature curation

Genes (8):
TSC2, PTEN, EIF4E, PDK1, GRB2, TSC1, RHEB, BAD

Gene list: PMC2518078__F1
Cotargeting survival signaling pathways in cancer (Pathway Figure Optical Character Recognition, )
Study: PMC2518078
Link: https://pfocr.wikipathways.org/figures/PMC2518078__F1.html
